# luteolin

Organism: Homo sapiens
Source: DSigDB
Evidence: ChEMBL activity

Targets (22):
- ALDH1A1 (aldehyde dehydrogenase 1 family member A1): Potency 8912.5 nM; Potency 19952.6 nM
- ALOX15 (arachidonate 15-lipoxygenase): Potency 2511.9 nM; Potency 1584.9 nM
- ALOX15B (arachidonate 15-lipoxygenase type B): Potency 15848.9 nM
- APP (amyloid beta precursor protein)
- BAZ2B (bromodomain adjacent to zinc finger domain 2B): Potency 79432.8 nM
- BLM (BLM RecQ like helicase): Potency 35481.3 nM
- CYBB (cytochrome b-245 beta chain)
- CYP1A2 (cytochrome P450 family 1 subfamily A member 2): AC50 251.19 nM
- CYP3A4 (cytochrome P450 family 3 subfamily A member 4): Potency 15848.9 nM
- EHMT2 (euchromatic histone lysine methyltransferase 2): Potency 10000.0 nM
- GAA (alpha glucosidase): Potency 25118.9 nM
- GPR35 (G protein-coupled receptor 35)
- HPGD (15-hydroxyprostaglandin dehydrogenase): Potency 11220.2 nM
- HSD17B10 (hydroxysteroid 17-beta dehydrogenase 10): Potency 15848.9 nM
- KDM4A (lysine demethylase 4A): Potency 44668.4 nM
- KDM4E (lysine demethylase 4E): Potency 8912.5 nM; Potency 12589.3 nM
- MAPT (microtubule associated protein tau): Potency 12589.3 nM
- POLB (DNA polymerase beta): Potency 7079.5 nM
- RECQL (RecQ like helicase): Potency 7943.3 nM; Potency 6309.6 nM; Potency 12589.3 nM; Potency 8912.5 nM
- SMN1; SMN2: Potency 8912.5 nM
- TNFRSF10B (TNF receptor superfamily member 10b)
- TYR (tyrosinase)
